Organism: Mus musculus
Source: miEAA, GO Annotations indirect mature

microRNAs (1):
mmu-miR-124-3p

microRNA set: His-Purkinje system cell differentiation (GO:0060932)
